# tea

Organism: Homo sapiens
Source: Harmonizome dataset GeneRIF Biological Term Annotations
Set type: biological term
Association: gene-biological term associations from literature-supported statements describing functions of genes
Measurement: association by literature curation

Genes (47):
ACE, HGF, GOT1, NAT2, ALOX15, MIR7-1, OGG1, VEGFA, AMOT, BBC3, GLUD1, MLH1, TERT, FLT3, GPT, MMP7, KDR, CDH1, CYP1A2, MAPT, TEAD1, TYMS, MAPK9, GSTM1, TXNRD1,
MAPK8, MEF2C, GGT1, SLC10A2, PPARG, TP53, ALOX15B, CDKN2A, CDKN1C, YAP1, TEAD4, IVL, CYP19A1, FGF2, DHFR, PIM1, CYP2E1, MTHFR, STAT3, KLK3, COMT, EFNA1
